BMY2 (AT5G45300)
Arabidopsis thaliana, AGRIS AtRegNet

DAP-seq targets, PMID 27203113 (1950):
PHE1, JAL33, MYB77, AT3G52440, AT1G47970, PRF3, AT5G65300, MENG, AT3G61826, AT4G21020, PSAE-2, CLUB, MPK9, AT3G44716, AT3G15220, SOBIR1, HB-7, PLP9, AT5G14011, AT1G25240, AT5G14370, NAD-ME2, COR15B, AT3G58193, Phox3,
AT5G67290, CUC3, AT1G19210, ASG8, AT5G02730, AT2G24240, AT1G23560, AT1G01240, AT3G51750, BS1, AT4G36180, SPT, PBRP, AT5G12090, VIM1, AT1G07175, AT3G54000, AT5G67020, AT3G60200, AT2G46000, AT1G66180, AT1G22060, SZF1, ERF-1, TPR15,
AT5G03995, DPMS3, ATK1, HMGB4, AT1G70220, AT3G29170, AT3G05220, AT3G44704, AT5G07310, DIS2, AT1G64150, AT1G77932, SUA, scpl16, AT4G02180, AT1G67020, SEC, AT2G38905, AT1G62420, CHX12, AT5G38975, AT1G69460, AT1G28395, WPP2, AT5G25430,
GDI, BZO2H3, CRK14, AT5G15950, AT1G26410, MIR850, AT2G39860, SAMDC, CYP78A6, AT1G04680, CYP78A9, GTE3, SOT18, AT1G77660, AT1G14780, MIPS1, AT5G23170, AT5G22580, DEK1, AT1G10880, AT3G18779, AT3G30410, AT3G26820, AT5G08695, CYP89A7,
XRN3, EMB1303, WIP2, AT1G76911, NAC047, SKP2A, AT5G18320, AT3G13403, AT5G60940, CAT6, bHLH38, AT1G44510, AT5G11620, AT3G50340, AT2G40200, MP, NAP1;4, ERF12, AT1G10865, AT5G17950, TET4, AT5G49700, RAD23A, CYP702A8, RPN10,
CP1, AT1G06923, MIR164a, AT3G24390, AT2G43580, NST-K1, IDD11, AT1G15590, UCN, AT5G47225, AT1G77093, UVR8, SIP3, RLP30, AT5G47050, MUG4, AT3G60520, AT1G17940, AT2G34186, AT3G63480, WRKY12, PUB26, AT1G68470, ESE1, AT3G08570,
ASY2, AT5G66800, AT4G17690, AT1G04985, AT5G16140, AT2G03810, AT4G10510, SDH2-3, SOB3, AT1G48095, AT3G15810, CID7, AT1G71870, TPPD, AT5G55070, AT3G53040, LHCA2, PCK2, bZIP75, AT1G55440, AT3G54460, AT5G45630, AT2G28490, AT5G50361, EMB269,
AT3G52230, AT1G35560, UGT78D3, AT1G75140, AK-HSDH I, AT1G59860, AT1G75050, AT2G33847, AT2G34540, AT1G22110, AT4G23420, AT5G27043, WRKY62, IAA14, AFP3, AT1G17330, DRIP2, CPK22, ERF8, AT5G23890, SHOT1, AT5G10504, AT3G56360, AT1G44820, RPT1A,
ERD9, AT5G25790, TRFL5, AT4G02090, AT5G65370, MYB113, BAM7, BAM1, AT1G77700, TPS1, BGLU43, PHR1, PQL3, AT1G50040, AT2G40008, NAI1, AT3G43710, AT2G28780, AT5G66985, AT3G03280, AT3G19970, AT3G57400, AT4G37250, AT2G28140, FEI1,
AT2G39170, PSK4, AT2G17000, AT5G25500, RXW8, AT5G35660, AHG1, AT5G57310, APS1, AT3G14490, BAG7, AT3G25810, AT4G12680, PSAH-1, MYB108, ARLA1C, AT5G16375, EDA8, PSY1, ALMT12, AT1G05835, AT3G53270, SQE3, AT1G42440, AT1G69252,
AT3G19690, GBF3, AT3G22490, AT2G47350, ADC2, AT5G52390, BAP2, UMAMIT8, TOPP7, AT1G37275, AT2G19790, AT5G62910, AT5G47920, AT1G70880, AT1G64470, AT2G38610, PYL2, AT5G59020, AT5G65305, AT5G19120, AT2G14800, AT4G21437, PDIL1-3, PDS1, HAI2,
AT4G17800, AT2G23110, AT1G69030, AT2G41800, ICK1, EXPA6, NAC099, AT2G33705, NYC1, AT3G11580, AT2G46640, EMB2279, PP2-B11, AT2G38000, MIR777, AT1G64500, AT5G39473, AT1G11970, AT4G17940, AT3G27025, EMB3135, AT5G09240, AT2G21510, AT4G18440, STP2,
AT4G11810, AT5G20190, AT3G18215, AT1G10530, TMAC2, AT2G33180, AT4G30970, AT5G16285, AT1G75620, UBQ10, AT1G27660, AT3G15310, AT5G61997, AT3G16350, AT5G63180, AT3G57620, AT4G23030, AT1G10400, AT3G14280, AT3G06390, AT1G54870, AT5G11090, MYB94, BXL2, IAA1,
EDL3, KEA3, BOP1, AT1G07470, AT3G29577, SOL1, AT1G48800, AGL36, BUG22, AT1G63340, AT3G55720, NF-YC2, AT3G60730, GLU1, LSH6, AT1G67010, AT2G17940, APC8, AT3G25870, CYP83A1, AT5G46417, AT1G66890, AT1G36060, AT1G19000, AT1G11470,
CRF2, CRF10, AT3G47490, AT1G47530, AT1G14950, AGL21, SPL, AT1G20030, RIN4, AT1G49610, AT3G52470, AT5G13100, CAX7, IDH-IV, RGP2, MIR164c, ERF1, AT2G32415, AT2G18193, AT5G61910, AT3G12010, RKP, IPT1, SPD1, ACS2,
AT4G32920, AT3G60680, AT2G35820, AT3G19274, AT3G56370, SPIK, AT1G03280, AAE2, AT4G39560, SAG20, Hrd1B, DOF2, ALDH3H1, NIK2, AT1G19490, LIG6, AT1G21920, AT5G53220, AT4G11911, AT3G32387, UGT87A2, AT1G21738, AT4G20040, AT1G02990, MYB72,
BEH4, AT4G12340, AT1G67340, OPT2, SDN2, CSLG2, AT4G35589, AT2G40050, BMY3, AT1G26550, M10, TAF6B, PP2-B14, AT3G55640, AT4G12450, RD22, AT1G68110, AT2G42750, AT3G13350, WRKY8, AT3G04010, PID, AT4G12617, AT1G72100, RBL3,
AT2G38250, AT5G53048, AT2G27500, AKR4C8, ckl12, SAT32, AT2G37820, UMAMIT23, AT3G14970, SDG4, DND1, AT3G17100, BEE1, TBL42, AT4G25620, AT2G42350, AT1G76870, AT3G51440, LBD20, AT1G22600, MYB96, AT2G13469, AT1G65050, AT3G12340, AT1G66760,
UCNL, LBD11, AT1G67856, AT1G76360, FD4, HSFB3, AT1G28020, AT1G62510, RSH3, AT4G11540, COL4, ROT4, AT3G59765, AT1G79070, AT3G50665, AT3G06780, ABCC4, LBD10, AT2G27310, AT3G59200, AT1G10580, bZIP44, AT5G10740, RGP1, AT5G18470,
AT2G04800, AT5G53010, AT4G12130, GAUT7, AT2G25697, MBD11, ARF16, AT5G22730, AT3G15520, PRA8, AT1G27700, MYB112, AT2G01540, PP2CA, AT3G13130, AT1G60200, TS1, AT2G36090, RTFL1, AT1G76620, AT2G33360, NDL2, AT2G18420, AT2G13463, AT3G57880,
AT5G21110, AT1G15810, IDD7, AT1G53330, FEI2, FBA2, CID11, AT4G30350, CIPK5, AT3G14250, AT5G63130, AT1G12630, AT3G30300, AT1G63300, AT4G35510, AT1G49570, ATI2, AT4G18660, AT1G42490, AT3G61690, AT1G11700, AT1G07280, ARA6, AT5G44060, AT5G15190,
AT3G60090, DABB1, GSTL3, AT5G55840, ABCC14, TSB2, AT3G14880, AT5G03140, VIM4, AT3G58410, AT4G23432, AT2G42360, AT5G05220, MPK7, CLE43, AT1G73170, SLK2, BON3, AT3G30814, RLP29, AT3G50751, GSL1, AT2G29500, AT3G23040, AT2G21300,
AT4G17670, AT3G55870, AT1G52900, ATC, AT1G73020, PCK1, AT3G07250, AT3G54360, AT3G04920, AT1G79780, AT2G20605, AT1G62370, SHN2, AT3G32040, GALS2, AT5G10770, AGL17, AT3G56810, PGR5, AT2G21350, AT4G33540, AT1G47300, LPPgamma, AT2G08986, AT1G27050,
PUB29, NAC019, AT2G45685, MYB19, AT3G48550, AT4G08949, ENODL11, AT4G16650, ENP, AT3G58640, AST91, AT5G52530, SLD1, AT1G24480, NAC2, AT1G01500, AT2G43945, GLP4, SHT, AT1G30640, AT1G12190, SLD2, AT2G39980, RALFL21, AT4G19360,
AT5G60270, DAD1, AT5G20670, TPD1, AT1G56460, AT5G51812, AT1G14160, AT2G36410, CPSF100, CCR2, CEL3, MYB83, ATAF1, AT1G18940, AT5G37910, AT1G17620, AT5G12980, BT1, AT1G12250, PRP1, AT2G37800, UGT73B5, GIP1, AT3G03890, BGAL3,
AGP10, POP1, FAD6, AT5G63380, DAA1, AT5G06980, AT5G65920, RLP31, PME61, IDL2, WRKY39, ARL2, ERF4, WRKY70, NAC032, AT1G69360, RCAR1, AT2G46787, SDF2, AT5G28526, AT3G45730, AT3G13210, ATB BETA, ATR2, AT5G56200,
GASA2, SGR5, AT5G10278, AT3G28010, RbcX1, HHP2, AT5G35525, AT2G35680, MEE59, MYB59, PYL6, HAM2, AT2G38390, NCED2, SEP3, AT4G33840, AT5G24750, SDR5, AT4G35295, CPC, AT5G15670, AT3G28695, OSM34, ERF10, AT1G21975,
AT2G44920, VSR1, HIS1-3, PAO3, SDG40, SWEET12, STZ, CYCD1;1, AT4G39040, FAR1, AT3G10260, IPT7, AT1G77730, UMAMIT13, FP3, AT1G36185, MYB52, AT1G80610, DFL1, AT3G11405, RAP2.10, HVA22D, AT2G40230, AT1G80120, PRN,
AT1G77420, AT1G75770, HSL2, ARF6, CDPK9, AT5G50360, WRKY14, SAUR36, SP1L4, AT2G24420, AGL89, TUB7, AT1G55360, AT3G31023, ITPK1, DRM2, AT5G53588, AT4G32480, AT1G63720, MAPKKK5, AT3G08640, KCS10, AT3G48515, TAPX, MIR417,
AT5G47510, RTFL6, AT5G57625, SRFR1, AT3G63210, AT1G69910, AT2G42920, AT2G24625, AT2G09830, AT1G66553, FUT3, AT5G41400, AT1G13130, AT1G73885, AT5G47180, PDH-E1 BETA, TT4, RPL23AA, AT5G54365, AT1G63040, CNGC4, AT5G08075, CRR2, AT4G24200, IBR1,
WRKY7, PIF7, MIR2111a, AT1G77030, AT3G13340, ZW9, AT3G14240, KRP6, CYP86A2, AtLEA4-1, AT1G05340, AT4G20006, AT5G43420, ASG1, FIB, SAC9, AT3G27809, PAKRP1, AT3G61827, FHL, AT2G24360, LSH10, AT4G38350, EC1.1, AT3G57820,
DIM1B, WRI1, MYB10, AT5G03590, ATG12A, HAT22, AT5G56100, AT3G31051, AT3G01345, ERD1, SMO2-2, AT1G24140, AT3G45420, AT4G13400, XT2, AT5G49130, AT3G05500, AT5G44540, TPR7, AHL22, IRT1, BUB3.1, AT3G19500, AT1G24657, ERD14,
DMR6, AT2G30766, AT1G69570, AT1G02070, AtS40-3, AT4G39550, AT3G24780, AT1G28540, AT5G25280, AT4G17560, PR-1-LIKE, WRKY28, ASL15, AT2G36650, AT5G51950, PP2-A11, AT2G22426, DDL, AT3G47940, AT3G45070, CRY3, AT5G31804, HAC12, SSL4, AT5G17795,
AT4G19820, AT5G18920, AT5G42092, AT4G28811, AT2G05610, AT3G15251, AT2G28790, AT1G12570, AT4G12160, GCL1, AT2G28270, AT5G10950, DFR, UBP6, UNE15, BHLH101, NDF5, HA11, BGL2, AT1G61795, CRA1, VIK, CYP96A1, AT1G77940, AT1G72250,
AT3G13610, AT1G33290, EDM2, AT2G28625, AT3G12900, VEL1, TUA4, AT4G01245, AT2G37240, UBC18, PYL1, AT3G21530, ABI4, AT3G02480, AT1G21010, AGD7, AOC3, AT1G14940, AT1G04560, PYL3, MYB85, OXS2, OLEO3, AT1G03990, UNE7,
RR5, AT4G37620, AOX1A, CYP96A5, AT4G33970, HSFA6B, AT4G16660, RTFL18, G2484-1, AT5G57060, AT5G57391, BLH4, AT3G30170, AT4G02465, AT5G56240, EXPA15, GLK2, AT5G40040, AT3G08840, AT2G05970, CYP707A3, AT1G18090, AT4G25400, AT2G42420, AT5G18407,
AT2G41990, LBD40, AT1G55265, AT5G64541, AT1G68860, KINESIN-13A, AT1G68400, AT3G03440, AT5G54020, SOS1, AT5G42740, AT4G12290, ESC, OPT3, PRR1, AT4G27270, AT5G04920, AT2G04100, AT4G10780, NAS4, AT5G40800, AT3G01260, AT4G36370, AT2G32030, PUB19,
AT5G62420, AT1G52710, AT2G05786, AT1G48820, KUP5, AT3G05905, AT5G55980, GATL2, TRM11, GRI, AGP2, AT4G26910, AT4G06676, AT4G39240, AT1G10410, AT1G35370, AT1G51400, PUMP1, AGP4, RR20, HBT, AT4G36850, AT5G47530, AT2G19806, TET12,
AT2G03130, AT3G13480, AT5G08680, AT1G01310, FBA1, AOC2, AT5G03370, ATBFRUCT1, AT5G05965, CAC3, AT5G22090, AT3G04650, SUT4, AT3G08636, UVI4-LIKE, AT1G33170, LCR68, AT3G48070, AT3G45230, AT4G33980, AT4G37510, PEI1, ACS11, RLK, RNEE/G,
AT1G19320, AT1G29190, AT2G14520, AT4G01925, AT3G62570, AT1G03610, AT1G15175, AT1G30070, UGT73B4, AT1G20670, PRA1.A2, AT2G05950, AT2G25625, AT3G07870, IBH1, AT1G68490, AT2G38660, AT4G13600, PDCB4, UGT75B2, WRKY51, AT1G07740, AT1G56480, AT3G03773, LOG4,
AT5G33382, AT3G14560, AT2G44370, ENOC, HDG11, NPX1, SRF4, AT3G60760, VAG2, AT3G18620, AT2G28080, LPR1, DREB2B, AT5G57785, AT1G26750, SCPL11, AT1G26795, AT5G03660, AT3G55570, GT72B1, MRPL11, AT4G38700, AT1G33970, CDKB1;2, ACS7,
ABCB2, AT2G41225, CYP86A4, AT5G43520, AT3G51990, MIR396b, AT5G47980, AT1G69150, ATAF2, AT2G44940, HRB1, AT1G65690, AT5G21960, AT4G21930, BRG3, AT4G33620, AT5G65925, AT3G60410, AT1G15190, AT1G23052, GPAT7, AT3G48240, AT2G44390, AHL18, SFH12,
AT4G16970, AT1G18735, ZFP5, MYB3R-5, JAZ7, AT3G19430, AT1G51990, RAP2.7, AT1G35830, MAN7, AT5G45475, AT1G52430, ASL1, AT1G64140, BOP2, AT3G18280, AT5G24100, ATMAK3, MIR447c, AT5G63087, AT1G05310, AT3G49270, EXO70F1, AT3G09570, RPD1,
MSRB4, AT1G73480, AT5G54340, UGT85A2, NAC083, SHR, NTF2A, SNF7.1, AT3G15480, AT1G71080, AT1G05510, PLP8, BEH2, AT1G09870, AT3G49810, AT5G01850, AT5G53710, BIP3, AT3G48230, AT3G06890, AT5G40790, GA20OX1, EPF2, AT2G18690, AT2G46930,
AT1G47610, AT1G03290, SAMBA, AT5G38037, AT5G16210, AT3G57540, NUDX14, AT3G09595, ATL4, MIR867, MYB47, AT1G07985, AT3G14330, AT2G25720, CYCP2;1, AT2G29605, AT1G31050, AT5G16520, RRTF1, MIOX1, CRT1b, AT3G15290, APG12B, FER2, AT5G21100,
AT4G36530, AT5G05250, AT5G48650, UMAMIT24, AT2G17360, GSTF3, AGB1, AT1G30580, AT4G20310, AT1G73390, AT5G28262, FLA18, MYB73, AT4G17440, AT3G48810, TET3, AT5G50970, AT5G65130, UGT85A5, ABCG16, AT3G27250, AT3G59500, AT1G23340, AT5G28960, AT4G39130,
Cpn60beta3, AT5G10340, AT4G01930, CYP79B3, AFP2, AT4G01671, AT4G13615, AT1G52770, CIPK15, DIN9, AT2G22760, AT3G52055, AT4G05049, AT3G07320, MYB36, AT5G14840, BAK1, AT4G01575, RIF10, PIP5K2, AT5G18260, AT3G48980, AT4G28830, AT1G45063, WIP3,
NF-YA3, AT2G40745, AT4G16500, BAT5, PDLP7, CYP94D1, KDTA, AT3G32383, LCR5, ESK1, AT5G45990, SKIP2, HAT2, AT4G18080, AT5G03858, AT3G08762, AT2G47660, BCAT-2, AT1G69480, CID9, ABCF2, TCP15, FaTA, AT3G59052, AT4G26820,
MTM1, AT3G62380, AT1G77682, XTH7, AT1G79510, XK-1, ZIP5, AT2G18540, AT2G25330, FUM2, AT1G27461, LATE, LHCA4, AT2G40120, AT2G41890, AIB, AT4G39590, AT3G12012, AT4G15620, AT5G50760, AT5G41130, KUP6, LBD39, TPPI, AT2G33890,
AT2G37050, BTI3, AT3G11690, AT3G05260, AT1G27990, AT5G05790, AT4G12840, AT1G20875, AT2G38240, AT1G16740, ECA4, CIPK12, IPT5, HB5, AT4G30180, AT4G25780, SPDS1, PLAT3, AT1G67300, AT1G65920, AT4G22180, AT3G60540, AT2G12400, AT1G26240, NAC3,
BOA, ABA1, AT2G43390, AT4G32360, AT1G14010, AT4G24050, ADT6, AT5G10060, ABCB22, AT2G16240, AT1G09260, KCS1, AT5G19810, AT5G08110, NAGK, RTFL8, RSZ22, AT2G45910, UVI4, BGLU18, AT4G29090, CHAT, emb1692, AT2G12160, AT5G45220,
AT4G20320, BLH2, AT2G15320, SSL2, HXK1, NTMC2T6.2, AT1G68552, AT3G28650, AT1G21530, GAPCP-2, AT3G11150, BUD2, AT4G14310, AT2G43120, AT1G75388, FEZ, NUDX25, AT1G07400, AT4G39700, SKIP1, AT4G32080, SWI1, AT1G19900, AT1G67792, AT1G12130,
CRT1a, VIM5, AT2G44660, AGP7, MYB109, AT5G61630, AT5G01250, AT2G29670, ABCG38, UMAMIT31, AT1G72175, AKN2, AT3G11420, AT3G11673, AT5G22970, AT5G52980, AT3G52740, RABG1, PMEI5, EPC1, AT2G22510, AT2G26160, AT1G02030, ECT8, MCT2,
CSLG1, AT5G50175, CBL9, AT1G25460, AT5G48657, ACDO1, AT1G70820, AT5G16800, CYP84A4, AT1G67750, LOG3, GER3, IAMT1, NIT4, AGL66, AT1G72820, NAC102, AT3G44713, VTI1B, ABCG33, AT2G45810, TRP1, TOPP3, AT5G08510, PI,
DWF4, LFR, PRXR1, WES1, AT3G33058, ARF11, AT2G39210, AT4G11550, AT2G20480, AT1G62880, AT1G14430, BTS, AT2G42640, CAX3, AT5G01170, AT1G31710, FBW2, AT1G76380, TH1, AAPT1, FAR7, AT5G03890, AT2G05040, PAP3, AT4G39404,
CKX5, AT4G33080, WAG1, AT2G20350, AT5G04310, VND7, CSLG3, AT4G33890, ICK3, AT5G61890, AT2G15012, PGSIP5, AT5G64250, AT2G05030, INT1, HB33, WSIP2, WRKY48, AT2G32020, AT2G01023, RUXF, AT1G07080, AT3G25060, NUDX19, AT2G19755,
JAZ3, AT1G64250, FBH3, CYP78A8, TIC, AT5G01280, AT2G22805, AT1G33590, LBD42, AT5G60680, AT2G38820, AT5G44310, AT5G07730, EDA12, GolS2, AT3G24750, MAC3B, AT3G06760, AT3G52870, LBD31, GBF1, GH9C2, NGA4, CLT1, ROC5,
HIPP25, SAF1, AT5G58840, AT5G07685, VPS35A, AT5G47900, AT3G21320, AT1G02650, AT3G56580, DET2, AT4G22320, AT5G14880, AT3G05770, AT5G18610, AT2G21130, LSH9, AT1G32190, UGT85A7, AT1G62780, AT2G14840, RAD23C, AT4G36010, BHLH92, AT1G62863, AT2G42040,
AT1G73210, AT3G06750, AT4G35360, TAAC, AT5G33406, AT3G22410, ATX2, CYP714A2, AT1G46554, MCT1, OLEO1, AT4G26210, AT2G24160, AT4G27415, AT3G15605, PRXCA, DVL21, AT4G15450, AT5G53030, AT5G36210, PIRL9, AT2G44430, FLP1, AT5G03110, GPAT6,
AT3G10595, GC5, AT2G46520, CYP86A7, AT5G23850, AT1G24600, BBX9, AT1G02670, AT2G41312, AT1G71866, AT3G22710, PP2CG1, PMH1, AT1G06620, CMPG2, AT4G32090, AT4G24140, ABCG7, AT2G03700, REV, AT1G31772, AT1G61190, AT1G55365, AT5G43830, AT5G52070,
DAR6, AT2G26200, AT3G15280, AT5G17560, AT1G17600, AT2G01275, AT5G07810, AT3G14360, COL3, AT5G42290, RTFL14, AT3G28216, SDS, AT1G02660, RHA1, HAC1, AT5G54150, ROP1, PRK, AT2G01410, AT4G22980, AT3G18420, AT1G07500, AT3G25640, AT4G29420,
AT3G60340, MDAR1, AT1G74860, GATA4, HSD6, AT3G57590, AT1G55100, PUM15, AT3G04860, PEX22, AT4G00530, AT5G45280, AT4G34170, RRF, HB4, AT1G01670, GTR1, XRCC2, AT1G35375, AT4G28564, AT2G45820, XLG3, AT3G20720, AT5G13240, AT5G25754,
AT1G02391, AT5G19570, AT4G05360, EIF4G, AT1G59630, AT3G56060, AT2G14850, SYP52, AT4G30240, AT5G65650, EXGT-A3, FAP1, AT5G41310, MIR399b, AT5G61820, UBC10, WRKY38, AT3G19680, AT3G09000, AT5G53590, AT5G09760, COL5, CSY3, AT2G02870, AT3G48346,
AT1G21490, AT1G31790, AT5G10070, CRF6, ROC1, MYB56, SYP131, AT1G12030, AT1G72570, WRKY43, WRKY27, AT2G14878, BAG1, CYP707A1, CYP81H1, AT4G40011, AT3G19390, LOG6, AT1G77280, AT5G54300, HB17, LEA14, AT3G24927, AT4G16146, NSI,
RUP1, AT2G46360, PGSIP8, AT3G11490, AT5G11460, AT2G47670, BRH1, AT4G25790, WIP1, MAP70-2, AT5G42635, AT3G15640, AT1G56620, AT1G79100, CPUORF47, AT5G37790, MIR164b, AT4G16670, AT2G43890, AT3G53370, AT3G49440, AT1G20070, AT2G38520, PDF2.1, TRZ1,
AT1G72020, AT5G42200, AT2G34700, DPA4, MS1, AT1G69420, RAP2.6, HB-2, ORTHL, AT5G08240, AT5G20740, AT4G02360, AT1G21000, BBX13, AGL8, AT5G04500, VIM3, cycp3;1, RING, MYC2, CRF1, AT1G36070, AT5G40340, AT4G33800, AT3G13227,
U3B, AT4G16155, AT3G48660, AT2G27160, AT3G57010, AT3G60780, RPAC43, AT5G19890, AT1G26930, WOX2, LAC14, AGD6, AT2G40004, GDU3, AT3G11770, AT4G02660, AT1G79630, AGL94, AT5G65290, AT2G03505, AT3G04470, AT3G17250, AT5G41100, AT1G19980, AT3G15650,
TBL34, AT1G75800, AT5G66330, AT3G22910, JLO, AT5G47130, UGT85A3, AT1G29785, CPN20, AT1G61065, dNK, ABI5, SWN, RUP2, AT1G75490, HCF106, AT5G55330, CYCP3;2, AT5G26600, AT3G45446, BZIP28, AT3G26590, ABIL1, IDL3, AT4G29200,
AT3G17520, ERF11, AT5G67410, AT1G47495, AT4G32105, TCP24, AT4G32290, NAC076, NKS1, AT2G40910, AT4G19500, AT1G77370, AT2G26511, AT1G24330, AT5G17165, AT3G30405, AT2G12190, CBF1, FAD3, AT4G12432, AT4G24060, AT3G49720, MYB74, AT4G28840, AT5G60000,
MUR3, AT1G09500, AT2G29170, AAH, AT5G41800, AT5G38260, AT4G33170, AT2G45360, LEA4-5, AT2G27630, AT5G17840, BRG2, Y14, AT1G65120, AT5G23470, CKX7, APC3, smB, AT1G14330, AT1G71530, AT3G51450, AT1G62214, AT3G01513, YLS2, AT2G36916,
NDA2, AT5G66590, SEP1, ACR5, AHA10, AT5G58900, AT4G37420, LpxA, ESE3, TCP9, AT3G14060, CLS, RGXT2, SAG13, DIP2, AT4G18950, AT1G35430, RPE, AT1G77090, ASG4, ABCD1, PIP3, PHO2, AT3G13510, AT5G56367,
AT3G03341, AT1G29980, TGG3, LSH1, NP3, RSZ21, AT5G16200, AT1G35270, JAR1, AT3G05510, APX3, PERK10, APY1, AT1G54095, AT4G37850, AT2G04045, PIP2;4, AGP9, MYBL2, WOX4, SPI, SD3, ARA-2, AT5G66820, AT5G23989,
HA1, AT5G25210, AT3G51180, AT5G02220, AT5G07030, MYB12, MBD7, AT3G10250, AT5G66310, AT1G71970, MIR858a, AT5G41710, AT2G41160, AT1G74290, FRO2, CH1, TRM25, AT1G67365, AT4G38670, AT1G65570, AT4G17720, AT3G54760, CMT3, AT1G70280, CYP71A19,
AT5G55180, AT4G16770, AT5G42960, SPL14, MYB34, AT3G15940, SAC8, BIM2, AT1G26771, AT4G40070, PUB25, MIR823, SNI1, SPPL4, AT4G17810, AT3G45530, AT4G08490, AT1G70944, AT5G50335, AT4G20730, AT5G48385, SIR, AT2G26370, AT5G01849, ATE1,
J8, AT4G06700, AT5G49138, DDF1, AT1G01260, AT4G33700, NAM, AT3G48510, AFP1, PP2-A15, ATCTH, FAH1, KNAT3, AT4G01870, AUF1, AT5G33399, TPPF, AT3G41761, AT1G20990, AT3G08920, AT5G35860, AT2G43590, AT4G30470, YLS5, AT5G63350,
NDPK1, AT5G18200, HAI1, CBL1, AT5G46990, LCD1, CSLA03, AT3G62260, PP2-B15, AT3G56870, AT3G29110, LEP, AT3G05640, YUC9, AT4G14300, AT5G05480, AT5G15265, TIFY7, AT2G27940, ELF5A-3, AT2G46420, AT4G22560, TET14, ARPC3, AT4G32640,
AT5G37478, LFY, SWEET11, P1R3, AGL67, GLR2.4, HTA7, GRF3, AT3G14540, AT3G58180, AT1G31030, AT5G66900, AT3G43521, AT5G25840, AT4G27657, AT5G45605, AT5G44080, MIR405a, AT3G28350, AT3G44610, AT3G26510, AT1G64142, HAM3, AT3G33055, CYCD3;3,
AT5G64640, AT5G54530, AT3G49668, AT3G15357, PGM3, AT3G60690, RALF23, NCED6, AT5G02230, AT4G22785, AT1G52330, AT1G09665, NAC101, AT5G63690, AT4G03420, AT1G09750, GATA2, AT5G12043, HL, AT2G02440, AT4G16550, GRF9, AT5G64710, AT5G63168, AT5G46640
